MAPKAPK2 (MAPK activated protein kinase 2)
Homo sapiens, KEA3, PhosD.All library

Content: substrates predicted by PhosD

Predicted substrates (536):
AATF, ABL1, ABLIM1, AFDN, AGO1, AGO3, AGO4, AHNAK, AIRE, AJUBA, AKAP8, AKT1, AKT2, AKT3, ALOX5, AMFR, APC, ARAF, ARHGAP21, ARL6IP1, ARMCX2, ASCC3, ATF1, ATF2, ATF6,
ATM, ATR, ATXN7, AURKA, AURKB, BAG2, BAG3, BARD1, BMI1, BMPR2, BRAF, BRCA1, BRD1, BRD10, BRSK2, BSPRY, BUB1, BUB1B, CACYBP, CAMK2A, CAMK2D, CAMK2G, CAND1, CBL, CBLL1,
CDC25A, CDC25B, CDC42BPA, CDC6, CDK1, CDK11B, CDK16, CDK17, CDK18, CDK2, CDK5, CDK6, CDK9, CEBPA, CEBPB, CEBPE, CHD3, CHD8, CHEK1, CHEK2, CHFR, CHUK, CIRBP, CLTC, CNOT7,
CNOT8, COP1, COPS4, CREB1, CREBBP, CREM, CRIP2, CRYAA, CRYAB, CSE1L, CSNK1A1, CSNK1D, CSNK2A1, CSRP2, CSTF2, CTNNB1, CUL1, CUL2, CUL3, CUL4A, CUL4B, CUL5, DAPK1, DAPK3, DAXX,
DDX1, DDX17, DDX20, DDX21, DDX3X, DDX5, DDX6, DEK, DES, DHX15, DHX58, DHX9, DICER1, DNAJC7, DNMT3A, DNMT3B, DVL2, DYRK1A, E2F1, E2F3, E2F4, EEF2K, EGFR, EIF2AK4, EIF3A,
EIF3C, EIF3G, EIF4A1, EIF4A3, EIF4B, EIF4G1, ELAVL1, ELK1, ELK3, ELK4, EP300, ERBB4, ERCC6L, ERG, FES, FGR, FHL1, FHL2, FHL3, FHL5, FHOD1, FKBP4, FKBP5, FKBPL, FLI1,
FOXO1, FOXO3, FOXO4, FYN, G3BP1, G3BP2, GCN1, GLI2, GOPC, GORASP1, GPRASP2, GRK5, GSK3A, GSK3B, GTF2F1, GTF2F2, GTF3C3, H1-0, H1-1, H1-2, H1-3, HCK, HDAC6, HIC1, HIPK3,
HIVEP2, HNRNPA0, HNRNPA1, HNRNPC, HNRNPD, HNRNPF, HNRNPH1, HNRNPH2, HNRNPH3, HNRNPL, HNRNPM, HNRNPU, HSF1, HSF2, HSF4, HSPB1, HSPB2, HSPB8, HSPBP1, HTRA2, HTT, HUNK, IGF1R, IKBKB, IKBKE,
ILK, ING1, ING5, IPO11, IPO7, IPO8, IRF1, IRF7, JUN, KAT2B, KAT7, KDM1A, KDM6A, KLC1, KLC2, KLC3, KLC4, KLF11, KPNA1, KPNA3, KPNA4, KPNB1, KSR1, LARP1, LATS1,
LATS2, LIMA1, LIMK1, LIMK2, LMO4, LMO7, LPL, LRPPRC, LRRK1, LRRK2, LYN, MAFG, MAP2K1, MAP2K5, MAP2K6, MAP3K1, MAP3K14, MAP3K2, MAP3K20, MAP3K3, MAP3K4, MAP3K5, MAP3K7, MAPK1, MAPK10,
MAPK11, MAPK12, MAPK13, MAPK14, MAPK3, MAPK6, MAPK7, MAPK8, MAPK9, MAPKAPK2, MAPKAPK3, MAPKAPK5, MARK1, MARK2, MARK3, MARK4, MBNL1, MDM4, MEF2C, MELK, MET, METAP2, MEX3B, MEX3D, MICAL1,
MINK1, MMS19, MOS, MRTFA, MRTFB, MSI1, MSL2, MST1R, MTF2, MTOR, MYCBP2, MYOCD, NAPA, NCBP1, NEFL, NEK1, NEK9, NFX1, NOC4L, NONO, NSD2, NUAK1, NUCLEOLIN, NUDC, NUDCD3,
NUFIP1, OBI1, OGT, PA2G4, PABPC1, PABPC4, PABPN1, PAK1, PAK2, PAK3, PAK4, PALS2, PAN2, PARD3, PARD6A, PARD6B, PARN, PASK, PAX3, PCGF2, PDLIM1, PFKFB2, PFKFB3, PIAS1, PIAS2,
PIAS4, PIK3C2B, PIK3C3, PIK3CA, PIWIL4, PKD1, PKMYT1, PKN1, PKP1, PKP2, PLAG1, PLEKHF2, PLK1, PML, POGZ, PPARGC1A, PPID, PPP4R3B, PRDM1, PRKAA1, PRKAA2, PRKACA, PRKCA, PRKCD, PRKCE,
PRKCI, PRKCQ, PRKCZ, PRKD1, PRKDC, PRKG1, PRPF19, PRPH, PSMD1, PSMD2, PSMD6, PTBP1, PTGES3, PTK2, PTPN13, PTPN3, PUF60, RAD54L2, RAF1, RAP1GAP, RAP1GAP2, RAPGEF2, RBBP6, RBFOX2, RBM10,
RBM25, RBM39, RBM4, RBM48, RBM8A, RBX1, RECQL5, RFX3, RGPD4, RGS3, RIF1, RIPK2, RIPK3, RIPOR2, RLIM, RMDN3, RNF111, RNF126, RNF2, RNPS1, ROCK1, RPA2, RPL23A, RPS6KA1, RPS6KA2,
RPS6KA3, RPS6KA4, RPS6KA5, RPS6KB1, RPS6KB2, RTN3, RYK, SAFB, SF3A2, SF3B1, SFN, SFPQ, SGK1, SGTA, SIK1, SIK2, SIPA1L3, SMARCA4, SMARCA5, SMARCAD1, SMARCC1, SNRPA, SORBS2, SP1, SP3,
SRC, SRF, SRPK1, SRSF1, SRSF2, SRSF4, SRSF8, SSB, STAG2, STIP1, STK11, STK24, STK25, STK3, STK33, STK38, STUB1, SUGT1, SUZ12, SYMPK, SYNPO2, TAF1, TAF15, TARDBP, TBK1,
TBP, TGFB1I1, TGFBR1, TH, TJP1, TJP2, TNPO1, TNRC6A, TNRC6B, TNRC6C, TOPORS, TPH1, TRA2B, TRAF2, TRAF6, TRIM16, TRIM21, TRIM22, TRIM24, TRIM27, TRIM28, TRIM29, TRIM32, TRIM33, TRIM55,
TRIM63, TRIM68, TRIM71, TRMT1, TSC2, TSSK4, TTC1, TTC5, UHRF1, UPF2, UPF3A, USP20, USP8, VIM, VRK3, WDFY3, WEE1, WNK1, XPO1, XRCC6, YES1, YWHAB, YWHAE, YWHAG, YWHAH,
YWHAQ, YWHAZ, YY1, ZBTB1, ZC3H13, ZC3HAV1, ZFP36L1, ZFP57, ZHX1, ZHX2, ZMAT3, ZMIZ2, ZMYND11, ZNF10, ZNF133, ZNF140, ZNF197, ZNF2, ZNF224, ZNF274, ZNF35, ZNF350, ZNF354A, ZNF382, ZNF384,
ZNF420, ZNF436, ZNF451, ZNF468, ZNF496, ZNF689, ZNF71, ZNF74, ZNF76, ZNF839, ZNF92
